elmo2
Homo sapiens, Harmonizome dataset GeneRIF Biological Term Annotations

engulfment and cell motility 2. The protein encoded by this gene interacts with the dedicator of cyto-kinesis 1 protein. Similarity to a C. elegans protein suggests that this protein may function in phagocytosis of apoptotic cells and in cell migration. Alternative splicing results in multiple transcript variants encoding the same protein. [provided by RefSeq, Jul 2008] (NCBI Entrez Gene Database, 63916)

Set type: biological term
Association: gene-biological term associations from literature-supported statements describing functions of genes
Measurement: association by literature curation

Genes (3):
- ILK (integrin linked kinase)
- ELMO2 (engulfment and cell motility 2)
- RHOG (ras homolog family member G)
